GO term: rough endoplasmic reticulum membrane
Species: Mus musculus
Database: Gene Ontology annotations
Description: The lipid bilayer surrounding the rough endoplasmic reticulum.
Identifier: GO:0030867
Synonyms: RER membrane; rough ER membrane
Parent terms: is a endoplasmic reticulum membrane; is a bounding membrane of organelle; part of rough endoplasmic reticulum
Child terms with annotated genes: signal recognition particle receptor complex (3); endoplasmic reticulum Sec complex (1); translocon complex (6); cytoplasmic side of rough endoplasmic reticulum membrane (7)
Aspect: cellular component
Evidence codes: EXP inferred from experiment; IBA biological aspect of ancestor; IDA direct assay; IEA electronic annotation; ISO sequence orthology; ISS sequence or structural similarity

Genes annotated directly (12):
- Plod1 (procollagen-lysine, 2-oxoglutarate 5-dioxygenase 1): located in, IEA
- Plod2 (procollagen lysine, 2-oxoglutarate 5-dioxygenase 2): located in, ISS; IEA; ISO
- Ccdc47 (coiled-coil domain containing 47): located in, EXP PMID:25009997; IEA
- Suco (SUN domain containing ossification factor): located in, IEA
- Pi4kb (phosphatidylinositol 4-kinase beta): located in, IEA
- Tmem97 (transmembrane protein 97): located in, ISS; IEA; ISO
- Uba1 (ubiquitin-like modifier activating enzyme 1): colocalizes with, IEA; ISO
- Aldob (aldolase B, fructose-bisphosphate): located in, ISO
- Rho (rhodopsin): located in, ISO
- Maco1 (macoilin 1): is active in, IBA | located in, IEA; ISS; ISO
- Piga (phosphatidylinositol glycan anchor biosynthesis, class A): located in, ISS; IEA; ISO
- Zc3h12a (zinc finger CCCH type containing 12A): located in, IDA PMID:26000482; IEA

Further genes annotated to more specific terms (17):
Alg5 Arl6ip1 Epm2a Gnrh1 Rp9 Rpl27 Rps26 Rps28 Rps29 Sec61a1 Sec61a2 Sec61b Sec61g Sec63 Srpra Srprb Ssr4
